Gene list: PMC9730246-Table 2.xlsx-Hub genes-CON Val Down
Species: Homo sapiens
Database: Enrichr library Rummagene signatures
Study: PMC9730246
Set type: gene sets mined from supplementary tables of open-access papers
Resource: https://rummagene.com/

Labelled down (31):
ASF1B, ATAD2, CCNB1, CCNB2, CDC20, CDCA5, CDCA7, CENPA, CENPF, CLSPN, DIAPH3, GINS1, HELLS, KIF11, KIF4A, KIF4B, MCM10, MCM5, NCAPG, NUF2, PBK, POLA1, POLE, SGO1, SPC24,
TOP2A, TP53, TTK, TYMS, UBE2C, UHRF1
